Organism: Mus musculus
Source: MSigDB 2026.2.Mm, Mammalian Phenotype Ontology

Members (8):
- Ddit4 (DNA-damage-inducible transcript 4)
- Ccr10 (C-C motif chemokine receptor 10)
- Epb41l3 (erythrocyte membrane protein band 4.1 like 3)
- Akr1c14 (aldo-keto reductase family 1, member C14)
- Chd7 (chromodomain helicase DNA binding protein 7)
- Cntnap1 (contactin associated protein-like 1)
- Susd4 (sushi domain containing 4)
- Csf1r (colony stimulating factor 1 receptor)

Gene list: MP_HYPERMYELINATION
increased myelin formation in a myelin sheath over all or part of an axon or fiber tract, usually resulting in a thicker myelin sheath
Exact source: MP:0010050
